Organism: Homo sapiens
Source: Harmonizome dataset JASPAR Predicted Human Transcription Factor Targets 2025
Set type: transcription factor
Association: target gene-transcription factor associations predicted using known transcription factor binding site motifs
Measurement: association by computational motif search

Genes (2500):
ZNF430, H4C15, H3C7, OPN1MW3, MTO1, CGAS, OR8U1, CNKSR2, SSR3, ZIM3, ALDOB, MS4A12, RB1CC1, CDC73, SPRR2E, SLCO1B1, SPDYE8, CD160, PPP1R15A, TTC1, CLEC1B, TLCD3B, OR1L8, ABCA10, PCDHGA5,
GALNTL5, MMP12, BPNT1, BABAM1, GDI2, TRIM15, ADH7, CDRT4, CLDN23, HVCN1, MED21, OR6C3, CLEC4G, SCN3A, EYS, CD163L1, RGS1, BUB1B-PAK6, TCEAL6, DSCAM, PTP4A1, OR2L2, TMPRSS11A, REP15, OR2L3,
TENT2, SCG2, CTSC, ASDURF, SLC38A1, CABS1, MRPL37, SLAMF7, FRRS1, ANTXR2, SPINT2, OR11H4, DRC2, H2BC4, TOR1AIP1, H2AC11, ERICH2, OR13A1, CR2, ATIC, SEPTIN14, DUS2, TAX1BP1, MIER3, BCL11B,
MRPL4, DGKB, PCDHA5, LILRB1, FGF12, SOCS4, IFNA7, FAM246B, IFNA16, KANSL1, COPG1, UGT2B7, LRRC31, OR10J1, UGT2B10, PGLYRP2, USP14, BANP, ABCB1, GLYAT, AIFM2, OR2L5, IDS, FOLH1, AGR3,
RPS21, NMUR2, CDY1, ZNF705A, OR4D11, SULT1C4, RGS21, RAB37, SLC35G1, TARP, MYRFL, PABPC3, SEPTIN8, TSHB, CP, MRNIP, SLCO1C1, PIK3C2G, FAM47B, MBNL2, OGFOD2, PDHA2, TRIM43B, IL9R, OR4P4,
TRAF1, HEPACAM2, TMED2, TECRL, NCKAP5, OR8J3, SIL1, LMO3, PRDM9, UGT2B28, TMPRSS11F, NBDY, VWC2, KRTAP20-2, SLC17A4, KCTD3, CLCA4, WFDC11, OR8H2, NEUROD6, FCAR, VN1R1, PMEL, LRP12, DIS3L,
IL3RA, MLST8, SEPSECS, MAP2K5-DT, CEP97, CLEC1A, OR5L1, PCDHA8, CTSV, TMEM98, ACMSD, BAAT, FPGT-TNNI3K, PLN, ST3GAL4, OR4F17, CST8, CD101, SH3BGRL, RPGRIP1, TM6SF1, TCTN2, IFNA21, KLRC2, GSTO1,
DHRS7, PPP4R4, SRGAP1, IFI16, DEFB131B, ALG10B, CAPNS1, GPR65, VTA1, CDCA4, INPP4A, DEFB131A, NMBR, OR11H7, UGT2A1, TRMT9B, SLC9A1, SNRNP35, PCDHA6, RPP30, MED23, CATSPERB, F9, CSN1S1, ZNF98,
TLR1, GLMN, OR14A16, OR4A15, GOLGA1, OR2L13, FANCG, SERPINI2, CDK1, CYP7A1, SLC39A10, HTR1F, GJA9, CRB1, CDY2A, NCAM1, EIF2S3B, KRTAP20-4, TRIM64, OR2M3, OR5D3, TMEM39B, TERB2, EBF1, ITPR3,
CD3E, OPN3, CFLAR, YY2, PGA4, PGA5, TJP3, NPIPB9, SERPINE3, ARMCX5-GPRASP2, SLC7A9, UFL1, ACVR1B, ARL13A, MAP1S, PHYH, REPIN1, MUC15, ZSCAN25, FLG2, FMO4, ACP3, PCDHGB2, TMPRSS11D, OR2G6,
TRIM2, GMNC, OR2M2, SLC22A9, TNFSF18, JPT1, LRRC37A3, CLDN10, RPN2, PCDHB5, SLCO1B3, A2M, EIF3F, MCTS1, GPR34, SLC2A11, TMLHE, TOX4, SDHAF1, PCDHGA10, COL5A2, CEACAM21, RNF138, TOMM22, ARL4D,
TMIGD3, OR4B1, EXTL3, MRPL47, NDUFB5, ZNF136, BCHE, INSIG2, NPVF, FASLG, UFC1, VPS72, GALP, VPS25, CPA2, RNF114, ZNF561, CARHSP1, SERPINA6, BMX, CCDC159, IFNA17, OR12D1, PCDHA2, ZNF791,
RBMXL2, SNX31, FEM1C, OMD, AGR2, STEAP1, OR6A2, REG4, NAE1, SPINK1, ZBED6, ZC3H11A, PGA3, PGBD1, FAM25G, EVI5, IFNA13, OR4L1, MMP7, PWWP3A, FHIP2B, OR8U3, FDCSP, NPIPB6, CRISP1,
MSR1, P2RY10, ST18, OR5M1, SUMO4, FXR1, JAM2, OR7A5, LEMD3, DDX27, PTRH2, GJE1, CDH19, CD1E, MGAT4C, TP63, BCKDK, DNAAF4, SELENOP, ZNF575, OR5V1, ANXA10, KLRF1, FAM170A, PYDC5,
FNDC3B, OR2AK2, PLA2G4A, ARHGEF26, TRIM59, TBC1D19, RNF212B, SYCP2L, TLR6, OR8H3, OR10A7, ATXN1L, TAS2R20, NCOA7, COQ10A, IMPG2, OR4K14, POSTN, GPT2, A4GNT, DPRX, TNFRSF13B, PRAMEF26, IBA57, MAP1B,
CCNB3, FZD9, CGN, LUZP4, PCDHGA3, COPS3, LDB2, DDB2, PKD1L2, SNX27, DDHD2, PAGE2B, TAAR1, F5, CYLC1, GUCY2F, GABRA2, STAP1, MEF2C, IPO11, SLC26A7, NT5C1B-RDH14, OR2T33, ZDHHC4, DRICH1,
ULBP2, LONP2, ECSIT, OR1R1, SPATA21, EIF3C, KLHL6, KLK14, GAPDHS, KIAA0232, IDO2, NFKBIZ, MYLK4, GIPC3, CEP15, VRK1, SLC18A1, DTX2, FAM229B, TAF7L, CFAP300, OR4C6, VN1R5, KIAA0408, LDHA,
FIP1L1, CRCP, CHAC2, ENPP3, GFRAL, ZNF217, KLRK1, ZMYND11, GPR15, HLA-DQA2, RPL21, ICOS, FABP9, NUP155, TMEM52B, ZNF484, ZNF30, SMIM31, CD36, KRTAP2-2, PSMD1, FCRL5, HTN1, AKAP14, GALNTL6,
DTNA, OR8K5, ZNF546, OR4K17, DUT, METTL17, ZNF596, RIMBP2, RNLS, ADAMTSL1, SEMA6A, OR10AG1, TCEAL2, CRYBG1, KPNA2, HSPA4L, PSMA7, LEPROTL1, CCT2, SYT1, BTN3A3, SPDYE11, SPDYE12, ZBED11, TSPAN19,
LRRIQ1, PCDHB14, NFILZ, DSPP, KLF6, LIPI, PNLIPRP3, ACOT12, FAM47C, IGSF1, CDPF1, RNF7, ZFP69B, POLR3H, MYH8, WDR36, PRRG4, S100PBP, LIPH, LUM, MS4A3, CCR2, EID1, GUCY2D, PYDC1,
ACCSL, SSX2B, SPATA17, CRISPLD1, CHGA, KRTAP7-1, DEFB108B, ABCA9, LYZ, WDR70, KLHL4, HEATR1, NSF, PDHX, FGB, SPMIP7, SPINK13, ASF1A, CRYAB, FETUB, CRYGS, RPS27, SKA1, P2RX3, ACE2,
KLRC4-KLRK1, YIPF4, GOSR2, IRF1, LRRK2, GZMK, OR8G1, BOC, PRPS1L1, NME9, PARN, STARD3NL, PLPPR2, AFF1, SLC9A9, SLC1A4, RNF128, USP30, LRRN4CL, COL28A1, BEND2, NXPE1, ECM2, DYDC2, ODAM,
PLPP6, MOGAT1, PAPPA, OR5T2, CHD3, TMT1A, GNAO1, ACSM6, OR5C1, OR6C68, CDK8, SLC19A1, EIPR1, SMIM30, GARIN6, OR4C13, HTN3, MALRD1, ROS1, PCDHA3, FAM13B, TAL2, THSD1, AZIN2, MUC7,
DNAJC5G, TNFSF13B, ADAMDEC1, TMEM156, CTAGE8, KRTAP10-11, MED28, HMGN5, NOX3, ZNF577, SNX12, ARMH3, SPATS2L, FUNDC2, SF3B2, LRRC30, EXO5, PHYHD1, CXCR1, SH3BP5, ZNF713, PIWIL3, IFNA10, CNNM1, CBL,
INTS6L, ICE1, PRDM7, SPESP1, PCDHB9, IFNA14, MYADM, GPD1L, TATDN3, MYADML2, VAPB, IZUMO2, LGALS1, TRIM43, GRXCR2, ZNF397, TJAP1, F13B, CAVIN4, NDRG1, HADH, DNTT, FBN2, SLCO1B3-SLCO1B7, PCDHGB7,
RBBP6, CWF19L2, PTPMT1, KCTD18, EPN2, TMIGD1, FAM156A, IFNA4, OR5B12, CENPS-CORT, USP7, CCDC54, KRTAP19-1, CFAP68, OR2A14, PCDHA10, KRTAP3-2, MAP1LC3C, EVI2B, SPATA31C1, SFI1, AP1AR, CASD1, SMIM8, TAF11L11,
SYNPO2, GNAT3, MAT2B, CLEC4C, REXO2, PNISR, F8, ZNF687, ZNF268, CHST12, IQCJ, POLR1B, POU5F1B, IFT172, EFCAB9, CNOT2, PTPN22, ANGPTL1, CLPSL2, RIPOR2, ARTN, GAPT, ZNF525, COQ5, CPE,
ZNG1E, NCLN, OR6C6, IFNA5, CUBN, RGS18, SLC38A3, DUS4L, IL17F, GPR171, IGFL4, NBPF19, GBA3, RND3, FBXL5, RPL5, C1S, BMP3, PTHLH, GLYATL3, AFF3, IRF2-DT, CSTA, SPDYE17, STATH,
SPDYE18, CARD6, ASB17, AARSD1, PDP2, CDK12, SPATA31A5, SERPINA9, OTOL1, NIT2, SNAPC1, MED20, MAGEB18, MORC1, TRIM58, UBAP1L, OR10G8, OR7C1, COPS5, MRPS30, SAMSN1, SGPP2, NSRP1, AKR1C4, ZNRF1,
TMEM165, TEKTL1, ZC4H2, SLC24A5, ERMN, CDC42SE2, GABRR3, AMPD2, SUGCT, IFNA6, FLAD1, SPATA31A7, OR5M3, TNIP3, PIGB, RNASE11, DRC11, DHRS9, PCDHB15, CASP5, ABLIM3, SUCNR1, LIPC, RPGRIP1L, KRTAP19-3,
EXOSC3, KHDC1L, FKBP1B, WDCP, KRTAP21-2, MTRFR, RADX, NXF2, TRIM64C, SLC7A8, PHF8, SLC35A3, SURF6, ASB11, SCN1A, IFNK, RRAD, OR13F1, SLC22A10, PCDHA7, PIK3CA, PDE4D, MICA, RAB11A, OR6C65,
OR56B1, TMEM174, RBMXL3, ING3, ZNF845, ZNF225, EFCAB13, LY6E, NXPE2, MAGOHB, SPATA31A1, GJB3, ST6GALNAC3, AS3MT, CATSPERT, ZBTB35, CD52, PROM1, NGLY1, SPATA12, SLF1, WWTR1, SYNPO2L, DEFB126, CHD9,
GLRX2, PAN3, KRTAP6-2, ECT2, RAB26, EPYC, LY6S-AS1, NLGN4X, MRPS5, TFAP2D, LETMD1, CUL4B, AREG, SPATA16, FAABTP, TFF2, EPC1, MRPL30, CFH, CALM1, PRL, SLC9B2, ZNF90, CHST11, ATP6V1G3,
COL15A1, DCAF11, TRAPPC12, TRIQK, PKIG, PAIP2, SLC44A5, PAGE2, DEFB127, BFAR, LDLR, SOX4, COL19A1, GPRC6A, PCDHB3, SLITRK1, HIVEP2, LRRN3, TP53BP1, ARL17B, HAO1, FKBP3, RBM19, GIMAP6, KRTAP19-6,
REEP2, CRLF2, MYCT1, OR5A2, IBSP, OR5K3, MEI4, USP20, SPAG1, NFAT5, OR7E24, SPECC1L, OR52N1, SCN8A, SFRP4, ARMCX5, SSU72L6, DAAM2, TFAP2B, KRT24, AGXT2, NFKB2, CLASRP, CACNB3, ECM1,
SLC6A4, AMPD1, KIF14, SRARP, BDH1, YJU2, ZNF43, PIAS4, TRIP4, PCLAF, PSMA6, ZCCHC13, TAFA3, PLIN1, ZNF554, PARP11, OR6C70, SREK1IP1, SLC16A4, ENAM, IFNL1, AMTN, CD37, KRTAP19-4, ZNF114,
NUDT19, MRE11, SPDYE3, OR2T12, COMMD3-BMI1, MAGEA9, STX19, SLC16A9, STX7, OTOP3, SLC11A1, FAM240A, DMRTA1, TRIB3, SLC35C1, PSKH2, RNF43, FRAT1, CXXC4, PPP1R3A, KRTAP5-7, MAGEA8, RBSN, ALDH9A1, PNKD,
DEFA4, MMP8, RXFP1, LPO, CSGALNACT2, GIMAP2, TMSB10, SMAD4, IMPG1, OR11H1, OR11H12, GADD45G, HOMEZ, PCDHB10, TLR7, TLCD5, CXCL5, GALNT3, CARD8, EQTN, UBE2U, TAF4B, ZSCAN5B, OR52N4, OR2T6,
RAB40A, OVCH2, SMC4, DHX38, BMPER, MSANTD5, SGCZ, MSTN, TRAM1L1, OR14C36, TTC23L, ZNF813, ZSWIM8, TRDN, OR8J1, CA7, GABRA1, JAM3, ADA2, PROX2, MAGED2, OR5I1, ARHGEF18, PROC, LRTOMT,
LRRC51, MARK1, PLPPR3, PCDHA11, CILK1, TFEC, EIF4B, KRTAP20-3, EMC4, IGSF23, LARP7, EXOC1, TYRO3, CHMP7, PRRX2, COBLL1, CORO7-PAM16, ARHGAP11A-SCG5, FIBIN, CRIPTO3, HEPN1, RANBP17, MEX3C, SLC1A3, COL3A1,
SLC35A5, RNGTT, RRH, PRKG2, TGFBR3, SYNE2, PM20D2, SMIM9, PDE7B, MRLN, SPNS1, ANO3, CCDC190, PPP1R42, SLC46A1, OR5AC2, SERPINB10, UGT3A1, TRPC1, PCDHB2, NENF, NOX1, ADGRL2, ZNG1F, F7,
IFITM2, SPATA31A6, HERC6, DDX19A, CASS4, OR5K4, FAT4, SMPDL3B, PCDHGA12, FMO1, WDR55, TUBGCP5, BPIFB1, METAP2, GPR149, ZNF691, OR4F29, OR4F21, OR4F16, ZSCAN26, LELP1, KBTBD3, MED6, SAMD13, HJV,
AP4S1, ZFHX3, PGAP6, CYLC2, FABP4, BYSL, MYH13, CD300LG, FMC1-LUC7L2, PHOX2B, ZNF564, PCDHGA4, OR56A5, CSTL1, TRIM69, PRKAR1A, KLRC4, GATB, KRT40, IFNA1, CLNS1A, TMC1, TCEAL1, C8A, NQO1,
IFNA8, ZSCAN9, SLC35E3, CNGB3, AMY2B, PFN4, OR8A1, SLITRK5, AASDHPPT, COIL, CXCL8, PSEN2, FIGN, RNF4, OR6Y1, STPG2, UGT2B15, RPS6KA6, SPDL1, ASB14, CCIN, IYD, DCTN5, PALB2, GSTA2,
CD200R1, VIPR1, PRR23D2, RNF150, LDLRAD4, OR4M2B, ABCA6, TOM1L1, PRPF3, PDCD2L, SIRT5, ZC3H12B, ADPRH, PMPCB, MS4A4E, MMAA, SPINK6, EFNA5, ZNF674, MYT1L, ARF6, ABCE1, SLC25A46, LOC105378220, NME7,
BLZF1, HIGD1C, ORAI2, OR2B6, CSNK2A2IP, LANCL2, PI4K2B, ZNF852, NOP53, PLA2G1B, CTR9, ACSM4, GALNT5, ARL14EPL, BAZ2B, PYDC2, OR2T5, RAPGEF4, GLTPD2, NOP14, GRK4, RAC2, FAM9B, ATP6V0A1, ERAP2,
ZNF507, PRAMEF13, TUBD1, ADGRF1, TNPO1, ZNF614, LYG1, OR51L1, DLC1, MACIR, TMEM202, TSPAN3, SERPINA3, RBP7, KCNRG, IFNW1, ANKRD30B, GRID2, ASCL3, CBLL2, WASHC3, LHFPL2, CDK16, KRTAP2-3, OIT3,
P2RY12, IL33, DEFB132, TRAPPC3L, SYTL5, TG, MRPL44, MON2, ZNF883, NAB1, C1D, CDC14A, VIT, LAMB4, CUL4A, MFSD11, NUTM1, NSA2, PTPRC, ASIC5, COL4A2, SSX4, DCAF8L2, EHF, ABCC2,
FAM168B, NOP10, ZNF549, AMY2A, OR14I1, CFHR4, MGAM2, VEGFD, TRPA1, OR14K1, TAF2, OR1Q1, UBN1, CMC4, MKRN3, PRR32, CNTN6, PCSK2, TRMU, ITFG1, PUS1, SSU72L3, POU1F1, A1CF, CD2,
LSM5, RNF180, GABRG1, NYAP2, CTNNB1, STEAP2, DCX, MICU3, NR1I3, DEFB109B, HPGDS, MAGED1, INSL6, NUDT4, ECT2L, OR6M1, DIMT1, LEKR1, ADAMTS6, TTK, TLR10, CC2D2B, CD84, OR10A5, SLC25A38,
TMPRSS4, ANGPTL3, OR10G4, EYA1, PPARGC1B, KRTAP23-1, TM4SF20, FANCM, OR5K1, ADAMTS5, IL36RN, ADAMTS19, RERGL, PPM1B, TEX12, NDUFAF5, BTN1A1, ZNF500, SPINT1, ARRDC2, KRT28, PEX11G, RPL11, FKBPL, GMEB1,
KLHL41, DNAJC16, CASP9, NCK2, DPPA2, PLA2G4C, ARHGEF10, DNM1L, CENPVL1, SH3RF2, FKBP1C, CTRC, ANKLE1, CCL23, FOLR3, VSTM2A, SLC35G6, TCEANC2, GTPBP2, ACY1, CEACAM18, TGFB2, COMMD3, PCDHB7, PP2D1,
NPIPB7, LRRTM4, KIAA0586, PARD3, ADARB1, RNF148, SH3BGRL2, CA13, TMEM207, CASP8, FAM110A, SCAF1, NDUFA5, ADAM28, ARHGAP8, SPX, NDUFS3, GID8, SRRM5, ATL1, NME4, PAX5, ZNG1B, ASAH2, XPOT,
MYL1, HSFY2, RTN4IP1, MYRIP, OR4N2, P2RY13, GEMIN2, CRKL, TSPAN6, APOBEC3F, SPATA7, PKHD1, GPR45, ATAD1, GJA1, GLT8D2, HCFC2, CCDC125, NIPSNAP3A, GULP1, BCL9, ZNF451, LRRC72, KLF7, RNASE3,
SPDYA, TRNT1, ZSWIM4, TSHZ2, OR13C4, MED12, MIS18BP1, NUMA1, CARD18, CASQ2, ZSCAN2, KRTAP9-4, EPCAM, TSG101, EBLN1, TPGS1, PTX3, THBS2, HNF1A, NPNT, FURIN, PCNX4, ZSCAN16, FAM174B, PSMF1,
FOXR1, SS18L2, IL6, ANO6, GPRC5C, BARHL2, MCAT, TRIM26, SERF1A, SERF1B, LRRC4C, GUCA1ANB-GUCA1A, C4BPA, UTS2, UGT2A3, ANAPC16, OR6C2, TM9SF4, MOV10, SETDB1, LPL, OR5B3, OR51M1, APOL5, ZNF765,
AMHR2, OR1A1, DDX53, A2ML1, RAB7A, PRDX5, SLC27A1, CA9, SLC60A2, MS4A1, LINC02762, HTR3E, GPR42, ZNF260, ATP5PB, BTG4, UGT2B4, COMMD10, GSTA5, MAML2, KLRF2, ARHGEF2, SPINT4, ACKR4, RNF215,
IFNA2, SMIM19, MSANTD3, STXBP1, NIBAN2, PDE1A, ST3GAL5, HSD17B6, MCF2, CNTN5, RPA4, OR14J1, CYP4Z1, KLHL10, YWHAB, BCO1, RAB33B, KCND2, SDR42E2, ATP13A5, RAB40AL, PRSS58, FYRD1, ZFY, EHBP1,
NUMB, NPIPB11, ETV1, PPP2R3B, MCMDC2, SPRY3, TRO, RAB9B, RANBP3L, ZNF366, AHCY, UNC13B, SSB, DDX59-AS1, SCPEP1, SEL1L, CPAMD8, MOCS2, IFNG, SMARCD1, CD55, TBC1D8B, PYHIN1, SCNN1D, EEF1B2,
NDUFS1, AHNAK, TERF1, OR4S2, NBPF12, AKR1C1, ST6GALNAC5, MAPRE2, KBTBD4, OR51A4, LAMC2, GPC6, DUSP12, SLITRK6, CDC42, SOS1, ALG13, GPR55, TAS2R30, COMMD2, UHMK1, YIPF6, FGGY, OR4A47, ZNF681,
CCDC169-SOHLH2, OR2H1, PAK4, CCDC68, OR2B2, KRTAP5-10, GNG2, MAN2A2, TAAR2, SLC25A15, COPS6, CALHM5, KASH5, DPPA3, CCNB1IP1, EMP3, ODAD1, CFHR5, PRMT6, OCIAD1, CASR, OR2M4, SPMAP1, ANKRD55, DMTF1,
SBDS, PPP1R2B, OSTC, VWC2L, SRPRB, KCNK2, TNFSF15, CDKN1B, PHC1, SMIM10, BCL6, OR5D18, FGF7, MPZ, MRPL39, ZNF594, NUSAP1, TINAG, SLC2A3, CCDC91, DRD3, DYNC2H1, AVEN, FGFBP2, CELF2,
TPCN1, DRC10, SLC22A1, SMCO1, RPL3L, MBD3L5, STK11IP, IER3, ACSL5, RGL4, PMS2, GPHN, CSF2RA, CHUK, CAPN7, CYP3A43, ARMS2, UGT2B11, VHL, KRT222, NDUFV2, SCN2A, RPL38, FAR2, LIPM,
OR51I2, CCNG2, DYTN, PTPN21, OR2F1, SPAG4, RUBCN, HLA-DQB2, ELAVL2, JCAD, USP26, LMO7, PRIM2, RBAK-RBAKDN, DDX46, ZBED2, ADAM20, ARL4A, BMP4, STMND1, NDUFS4, CHD9NB, PIK3C3, LMBR1, GRAP2,
OR8J2, TUSC3, BCL2L2-PABPN1, NIBAN3, CACNA1D, OR4Q2, SSU72L5, PBOV1, HSD3B2, PKHD1L1, POLR1E, HELB, PCDHGB1, LMOD3, CYP27A1, SPICP3, AACS, SETD1B, MMP28, UGT2A2, MAP3K4, SF3B4, PLEKHG7, OPRPN, NR2F2,
AGTR2, SENP5, OR4D9, LPGAT1, SLC38A11, CALCR, GFRA1, RPS27A, OR9H1, GTF2IRD2B, SPMIP2, RFTN2, CAPZA2, FAM240B, GPR82, ZFP42, MTF2, BPIFB4, BRIP1, RAB38, CWC15, KCNJ2, DNAJB13, KCNJ8, CAPNS2,
RAD52, RESF1, ATP13A3, IFITM3, SLC15A5, COX7A2L, MIOS, CHMP2B, MUSK, ASB5, ANKRD20A1, OR5AR1, OR4Q3, FUT8, FAM246C, INTS8, ZNF331, ZNF92, ATOH1, SMR3B, ATP6AP1, SSBP1, CAPN2, CRTAP, DEUP1,
RAB10, KLF5, PLSCR5, NIPAL1, MPP2, SNX7, PLEKHS1, ZNF66, ZNF394, OXSM, TUBB6, ZNF292, KRTAP13-1, ARHGEF33, CRTAM, XCL2, SPACA3, ADGRE5, ZNF333, MRPS11, MRPL46, CDKAL1, TMEM244, PPP1R1C, PFKM,
BLK, ZNF706, HIGD1B, KCNE2, HERC5, LRRC9, PNLIP, TIMD4, RBM7, OR5D13, APEX1, CCL18, ANKUB1, H2AL3, DIO2, ENTREP1, HTR3B, MUL1, RPL28, OR8G3, FUZ, PCDHA9, ARGFX, ZNF619, AKNA,
PSMA8, ARHGAP19, XIRP2, CAPN1, PDIA3, ZNF483, SIGLECL1, CDH26, CLEC18C, TTI2, TEX101, EIF4EBP3, IGIP, APOH, GPX2, MGME1, EPG5, STX3, GOLGA8T, ASB15, SLC25A26, GCNT1, ZYG11A, TRAPPC10, ERC1,
SERPINB11, YAP1, PHF24, GATA6, ATAT1, CUL1, PGAP1, ANKRD37, PPP1R12B, PCDHGB5, GPR87, DMAC1, ELMO2, OMG, HEMK2, TAS2R46, DEFB110, HIP1R, SPECC1, AVL9, LIMK1, GYPE, M6PR, TECTB, TMEM212,
RAB34, SLC40A1, GFM2, L1TD1, CPNE2, ZNF35, BTN2A2, URAD, FRY, COX4I1, RIC1, TBC1D32, BHMT2, GCM1, NAA35, ZNF562, MST1R, ZNF521, SRFBP1, TAAR9, SPANXB1, TBC1D8, CNOT11, DEFB116, OR5A1,
SSX5, MED13, LAMA2, PAFAH1B1, TRPC6, ANKDD1B, SPRY1, PCDHA1, RASSF8, TJP2, GBP7, EEIG2, WTAP, RBM46, FAM153A, CHIA, CCAR1, HOXC12, LDHC, GOLGA8Q, GOLGA8N, GOLGA8H, GOLGA8J, GRIA2, SLU7,
PRODH, APOL3, OCM, TMEM144, ARMCX1, BMPR1A, NXPE3, MLLT10, AADACL2, PDPN, DAOA, CCDC70, XRCC4, RMND1, SPAG11A, OR8H1, LRRC2, CAPN13, ZNF169, PPY, RHOF, SMG8, ACCS, LRRC19, SGF29,
CCR5, OR4D10, OR6C74, IQCF3, NSG1, MICAL1, ZC3H11B, YKT6, VSIG2, WSCD2, THEM4, LYZL1, THSD4, DPF2, RGMB, INIP, CTNNA3, HERC3, SENP6, TXK, MICAL2, RYR1, ZNF205, XAGE2, GSDMB,
FOS, IL22RA2, BIRC5, RECK, ALOX15B, WEE1, RSBN1L, SMUG1, ZNF208, SLC6A16, OR5M11, FOXP1, ANKRD49, ATAD2, TCEAL4, TAF5, DDR1, FANCD2, NCMAP, MCM5, AARS2, CHCHD2, MPV17L, STOML3, SPINK7,
ZNF532, RLN3, OR5D14, TIMM9, DCUN1D1, INPP1, OR13C8, MBIP, TPD52L1, NXPE4, TMEM94, C1QTNF1, MRFAP1, MED30, PDE6C, OR2W1, TBP, HNRNPAB, TMPRSS11E, CD163, ITLN1, SCN9A, HECTD2, OR2T35, OR13C3,
PARP9, ZNF350, PCDHA13, SLC13A1, PCNA, ALPG, ACSM5, OR5F1, SLCO1A2, PABIR3, CD83, MAGIX, ELMOD3, HYLS1, PDE6G, OPALIN, HINFP, GXYLT2, TRIM36, IL21, OR4K13, PRIMPOL, CBLN2, LACC1, OTX2,
CELA2A, METTL21C, POLR3K, NUDT5, CDC123, SPDYE13, GBP4, KLB, CDC5L, ZNF623, KAT14, PTPRF, KCNJ1, EIF4A2, RHOJ, LAIR2, SLC49A4, SOSTDC1, OR5AL1, HMHB1, ABLIM1, ARHGAP28, UNC80, CENPC, DMGDH,
DORIP1, DHX40, ABHD12B, LY6G6F, IL5RA, PAICS, AKAP7, FBXW10, NOTCH2, FGA, NUBP2, CCDC82, JRKL, GPNMB, YIF1B, QRSL1, RBM23, MPG, E2F4, PI4KB, EVI2A, OR9K2, RSAD2, OR1J4, MINDY1,
PRUNE1, OR3A2, ZFP2, ARID5B, ZNF302, SCGB2B2, PLIN4, IL15, LTBP1, GYPC, ABCG1, FZR1, PLA1A, NUP107, FKBP7, SNCAIP, NMUR1, MANEA, CPB2, RAB27B, ZNF723, WNT2, BIRC3, SLC6A13, LIX1L,
SLC7A13, CTHRC1, CFAP47, STAB2, KIF20B, GK5, MTG1, CRLS1, PTCRA, NAALAD2, ACOT13, TDP2, IFNB1, OCLN, OR3A1, MNDA, SPACA1, ZNF470, IFI27L2, OR4C16, OR7G1, STAT2, AP4M1, SLAIN1, TET2,
SCRN3, CIRSR, ANKRD22, CT83, ITGBL1, TAAR6, SPRR2F, TAS2R40, STX8, CFAP52, TM4SF1, ENTHD1, SCYGR7, OR1C1, CD226, CSRNP3, EXO1, NHLH2, BCAS2, ZNF24, FCSK, UBQLN2, UTRN, ARL14, SLCO2B1,
OR4C5, DNAH11, MECR, RFX3, ZRSR2, OR4K2, CALCOCO2, FSHB, H3-5, HELQ, ST6GALNAC6, NAPEPLD, UNC119B, PFKFB2, DOC2A, NT5C3A, NUDT13, FAM167A, CDKN3, H2BC14, NUP133, ABCF1, MMRN1, ARHGAP11B, KLHDC1,
ASB9, OR6C76, NDFIP2, CCDC18, GTF2H1, EIF2S3, FOXN3, OVCH1, SWT1, TMIGD2, GNB5, CLCA1, ARL6IP5, THG1L, KCNN4, ADGRL4, LRRC70, NEU3, IL17RD, DIRAS3, HNF4G, ARSK, SKIC3, AGL, ARPP21,
OTOGL, TRIM16, CCNB1, NAA16, CLEC3A, PYY, NAGS, PARK7, CD4, TMPO, TRIM39, STRIP1, DUSP11, MDFI, OR11A1, TIRAP, IL17D, OR51T1, CD300LD, BAX, SMLR1, SNX8, NBPF6, SLC9C1, TRIM22,
SEMA3C, TUBB8B, CALCRL, RUNX1T1, AMOTL1, ZKSCAN3, DCAF4L1, VAMP4, FAM162A, TBC1D22A, DYNC2LI1, DSG4, CKAP4, ITGAL, GALNT6, IFT43, OCRL, MRPL13, OR51V1, PIAS2, ZNF513, THOP1, DYNLT5, MBTPS1, CCDC116,
CERK, WFDC13, ZFX, DLX6, TMEM160, OR10G7, DCLRE1B, RORA, IGFL2, DEDD2, FABP2, ZNF518A, E4F1, CCDC200, OVOL2, GADD45GIP1, ZKSCAN8, CCT6A, PSPH, DEFB115, UBE2B, CDKL3, OR8B12, SPATA31D4, SPATA31D3,
AEN, FRMD7, CKLF, CKLF-CMTM1, VCX3B, HADHB, LEPROT, UBTFL1, STXBP5L, CT47C1, IGFL3, LGALS8, FASTKD3, COPS2, IRAK1BP1, TMEM258, FEN1, UNC13C, RAB27A, IL2, PIGBOS1, DYNC1I2, CLEC2A, PACS2, EIF3B,
GPD2, CFC1, STAM, PCDHA4, GRAMD2B, STK35, OR5H6, GDF10, SINHCAF, CNTNAP3, RB1, PRKAR2B, CLVS1, RDH8, RDH16, DYNLT3, MBOAT4, EHHADH, PRH2, IFIT5, TAS2R19, RALYL, SLC5A4, PLXDC2, SLX4IP,
LYRM1, LIG4, ABHD13, MARCKS, INSYN2B, CLDN20, CYP2F1, OR2T10, REEP3, CHRNA6, MED24, RPAP2, CLEC12A, CDH10, HIVEP1, ANKFN1, CYP4A22, COL17A1, AIMP1, GRINA, YAE1, CPSF6, ZFYVE1, MED12L, GPATCH1,
MBTPS2, CBR3, DYDC1, GTF2A1, LSM12, ARSG, RAB9A, SETDB2, ZFHX4, CAMSAP3, IFI44, FERRY3, ZNF654, NME2, OR4C3, ACTR3B, TUBA3E, CHTOP, NOS1AP, TASL, PCDHGA1, PIK3R4, SERPINA2, TAS2R16, PHF10,
ITIH2, OR8D1, CRNKL1, OR13C9, SPON1, KHDRBS1, RNASE2, DEPDC4, SCYL2, MBD4, TMA7, DFFB, AIMP2, HSPBAP1, BCAS4, NFX1, TRIM49D2, UMPS, KMO, AP1M2, STEEP1, MORF4L2, CPB1, MMP2, TCN1,
EVX1, TYRP1, FAM204A, SMR3A, GPR22, PKN2, ERCC5, PDLIM5, OR8K3, BMP5, PRAMEF14, RABGAP1L, PLEKHG1, CCNT2, RTL3, RGS20, SAXO4, BRMS1L, GCNT3, MTRES1, LGALS3BP, COX7A2, C1QTNF7, TMEM106A, IFT22,
CABLES1, BPIFC, PLAU, MAP3K13, PPT1, KLHL20, HSFY1, OR10J5, NPEPPS, DECR1, PLS1, CARNS1, MMP27, SLC25A48, ZNF91, S1PR1, HOMER2, EXD1, OR2J1, WWOX, ZNF18, KRT23, TCP11X2, PCYOX1, PLEKHA3,
WDR89, TRIML1, ABCG2, ANKEF1, EFL1, LSAMP, BRD7, TMPRSS7, FANCC, TIMM17A, UBR3, NBPF3, RAP1B, DMXL1, TPD52L2, OR4F6, DNAH6, MFAP5, TNFSF10, ADGRE3, TSLP, KIT, SMPD2, LARP1B, MMP10,
RPL35A, SAP30BP, RECQL5, OPRM1, MRPS35, VIRMA, HMGN3, DHCR7, FAM209A, STK17A, PHF20L1, PPDPFL, AKR1E2, DMRT3, CPNE1, GGPS1, TRIM55, GPA33, HBB, SHROOM3, CSDE1, STRIT1, OOSP1, UTP11, LAP3,
DDX24, IFI27L1, BCO2, CASC3, SPC25, MRAS, CPHXL2, CLASP1, COL21A1, NFATC4, TXNDC8, NUP54, KIR2DL3, NLRP5, GRXCR1, CPLX4, FFAR2, TSPAN9, OR5P2, MBL2, CLDN8, ZBTB38, SORD, NVL, WDR74,
RAB14, ZPBP, CEP44, GYS2, OR12D2, ZCRB1, ARL5C, GPR142, TESPA1, SPART, CCL26, VGLL1, H3-3A, ORC5, NIPSNAP3B, ERICH5, LRTM1, DCAKD, RBM47, PAPOLG, PPP1R9A, SLC17A8, SEPTIN7, ARHGAP18, MSRB2,
SPTA1, TOMM20L, IARS2, POMT1, COX6B1, EPHB1, NMI, SCARB2, PPCDC, ROPN1B, PHGDH, FCRL4, CCDC61, OR1B1, CBLL1, ZNF620, UBE2E3, RPP14, HTD2, WFDC10A, EZHIP, ZNF207, CMTR2, TBC1D13, DENND6A

Gene set: FOXC2
forkhead box C2. This gene belongs to the forkhead family of transcription factors which is characterized by a distinct DNA-binding forkhead domain. The specific function of this gene has not yet been determined; however, it may play a role in the development of mesenchymal tissues. [provided by RefSeq, Jul 2008] (NCBI Entrez Gene Database, 2303)
Link: https://ncbi.nlm.nih.gov/gene/2303
